Corvus coronoides: curated Gene Ontology annotations
Source: UniProt-GOA
Evidence codes: ISS sequence or structural similarity

mitochondrial inner membrane (cellular component, GO:0005743)
- MT-CYB (Cytochrome b): located in, ISS
